testicular lymphoma
Xenopus laevis, Alliance of Genome Resources disease annotations

Identifier: DOID:12253
Synonyms: lymphoma of the testis; malignant lymphoma of testis
Parent terms: is a lymphoma; is a testicular cancer
Evidence codes: IEA electronic annotation

Associated genes (2):
- myd88.S (myeloid differentiation primary response 88 S homeolog): implicated via orthology, IEA based on MYD88 (Hsa)
- myd88.L (myeloid differentiation primary response 88 L homeolog): implicated via orthology, IEA based on MYD88 (Hsa)
